Organism: Homo sapiens
Source: miEAA, miRPathDB GO Biological process mature

microRNAs (2):
hsa-miR-378a-3p, hsa-miR-494-3p

microRNA set: carnitine shuttle
